# MBD2 (methyl-CpG binding domain protein 2)

Organism: Homo sapiens
Source: ChEA3 tissue library, all tissues
Content: genes co-expressed with the factor in samples of this tissue

Co-expressed genes (300):
LCP1, RAP1A, STAT6, CSK, KLF13, EHBP1L1, ANXA11, RFTN1, DOCK2, MAPKAPK2, TNIP1, ELF4, PRKCD, LYN, CYTH1, MYO9B, TRIM25, CTSS, ISY1-RAB43, HCLS1, CHMP4B, RAPGEF1, VASP, RAB35, TAP1,
GNAI2, TGFB1, TLN1, ARAP1, ARHGAP30, MGAT1, WIPF1, CCDC69, FAM120A, PIK3AP1, MYO1G, SH3BP1, TRAPPC10, ACTR2, PPP1R18, PTK2B, NCKAP1L, GRK2, TFEB, LGALS9, UBALD2, CD48, HLA-A, RPS6KA1, NCF2,
PTPN6, ACTR3, CTSH, THEMIS2, HCK, PPP6R1, TMEM127, LAPTM5, CAST, CYBB, NFKB2, MPEG1, MKNK2, TNFRSF14, MCL1, TEP1, ZDHHC5, PPTC7, KIAA0040, OGFR, NOD2, TYK2, EFHD2, USF2, FMNL1,
MDFIC, NLRC5, TBC1D2B, WDR1, PI4K2B, IL4R, MAN2B1, UNC93B1, RASSF5, MBNL1, KDM2A, GRK6, SBNO2, STX11, NADK, HLA-B, TCIRG1, RELB, IFI16, PICALM, LRP10, FBRS, KHNYN, CRYBG1, PLEKHO1,
SUN2, ARHGEF2, MYH9, LCP2, IRF5, PLEKHO2, CTDSP1, SMAP2, EVI2B, LILRB2, PARP14, IL10RA, ATP11B, PLEKHA2, PPP1R9B, TRAF3, NBEAL2, SLC15A3, SEPTIN9, ANXA6, FGR, GBP2, FNBP1, TNFRSF1B, LITAF,
APH1A, SZRD1, NIN, LY75, CTSZ, DUSP5, EML3, WAS, BCL2, BCL3, MAP3K5, STAT1, TLR8, PTPN1, PACS1, ETS1, CD53, GMIP, TYMP, MOB3A, TPT1, PACSIN2, IQGAP1, ELL, PIK3R5,
DOCK8, DNM2, LAMP1, ALOX5, MSN, ANKRD13A, HNRNPUL2, IRF2, COTL1, ACSL1, SQOR, NFKB1, CAPNS1, CRTC2, CORO1A, UPF1, CDC42SE1, SH3KBP1, PARP4, TICAM1, NCF1C, RASSF3, SP1, STK4, IGF2R,
NOP9, HLA-DMB, CD86, FAM107B, APBB1IP, ERAP1, RUNX3, HLA-DRB1, IKZF1, TLR2, NCF1, NFKBIE, RELT, TLR4, RNF19B, CAB39, MAP3K3, STK40, CEBPB, MVP, IFNGR2, SAMHD1, AP5B1, FAM53B, SYK,
CARD11, PARP10, RXRA, ARHGEF1, DIAPH1, EHD4, AKNA, TIFA, NCF1B, PPM1M, MAPKAP1, DOK3, OAS2, SAMD9, N4BP1, HLA-E, SECTM1, ARRB2, CHST15, PIK3CD, NR3C1, ARHGAP45, MEF2D, TMBIM1, PLCB2,
PTP4A2, LAP3, CHST11, PRMT2IP, FGL2, PILRA, CMTR1, TRIP12, STXBP2, SUPT6H, STK24, EHD1, LILRB1, MYO1E, FCGR2B, ADCY7, IL17RA, CCR1, UBE2J1, AOAH, GRN, CD4, WDTC1, PATL1, PTPRC,
SASH3, AGPAT3, RIC1, GCSAM, SPI1, ADAR, SART1, GPSM3, EMILIN2, SLC9A8, IRAK3, ARHGAP4, WDFY4, CSF2RB, SP140, PNPLA6, ADPRH, ARHGAP27, ZDHHC7, DOCK11, IL6R, RNF213, CAPZB, TATDN2, LSP1,
LILRB3, TLR6, FURIN, APOL6, SLFN5, USP12, GAK, FCRLA, IFI30, APOBR, KIAA2013, XPO6, SMCR8, RHOG, TRAF1, OGFRL1, ATP2A3, AKAP13, ADGRE5, CCDC88B, FLII, OAS1, IL16, RAB5C, IL13RA1
